Transcription factor: ZNF771 (zinc finger protein 771)
Species: Homo sapiens
Database: ChEA3 tissue library, fibroblast
Content: genes co-expressed with the factor in samples of this tissue

Co-expressed genes (300):
RPS12P2, ATP6V1G1P4, KRT18P45, RP11-38C17.1, GAGE12B, MEAF6P1, PIP4P1, DDX11L16, KRT18P49, RP11-1012A1.7, MRPS21P6, RP11-463M14.1, AC009474.2, RBM22, CENPBD2P, FXN, RP11-1079K10.1, ALMS1P1, RPL21P24, RP1-190J20.2, NAA38, RPL12P47, PIN4, AP5S1, RP11-366L18.1,
RP13-15M17.1, KB-1247B1.1, BIN3, SPDYE17, CARD9, ST13P11, DHRS4L2, CTD-2583A14.10, NUDCD3, KRT18P43, SNRPD3, AGAP1, MAF, PTCHD3P1, GABPB1, GALNT6, ENKD1, RP11-174N3.4, CTD-2521M24.13, C6orf47, RP11-137J7.3, GTF3A, RP11-347H15.5, HLCS, MRPS14,
SLC2A8, MRPL33, AKAP8, RPL36AP51, RP11-179H18.5, REEP5, RP11-76H14.2, NAA10, MCTS1, POLR2J, COX7A2, PSMG1, ELOB, RP5-1099D15.1, ANKRD26, RP13-685P2.8, MRPL38, CBX3P3, DHRS4L1, STMP1, RP11-221H10.2, ANO3, KRT18, PSMC2, RP11-531F16.3,
KRT18P27, SUMO2, TMA7, COX5B, SERF2, MRPS21, TMCO1, RPL27AP, C1QTNF2, NKAP, TBC1D22A, ELOC, RP1-52D1.1, RNF121, TMEM223, COXFA4, CPB1, GAPT, RPSAP7, DHRS4, DNAJC30, AC243756.1, MYL10, UQCR10, UQCC3,
UQCRFS1, MRPL57, POMP, DNAJC15, RP4-778K6.1, GADD45GIP1, HYPK, RP11-777B9.4, TUSC2, COX7B, UQCC5, RBX1, NOL7, POLR2L, YIPF4, B3GNT4, C3orf62, CCT7P1, ATOX1, EIF5AL1, COMMD10, HINT1, PSMG4, DNAJC19, UBE2V2P2,
RP11-179A10.2, ACOT13, BLOC1S1, SOD1, COMMD1, UQCR11, BRK1, PXYLP1, THAP5P1, RAPSN, RITA1, LSM3, PSMD8, PIR, NDUFA2, SERF1A, POLR2F, NDUFB6, AC068724.1, CFL1, DUT, ERV3-1, SMIM7, VCF2, SELENOK,
DDX11L10, SNRPB2, SFXN5, ARL3, MRPS23, PTRH1, DSCR8, CISD2, COX20, USP8, MRPL17, SEM1, UQCRQ, TXN, SDHAF2, RHEB, EIF1P7, RP11-597D13.7, POLE4, MGMT, AIFM2, PFDN4, RP11-324H7.1, DERL2, SMDT1,
ADI1, NDUFA3, ATP5MC3, RPS27L, RBM8A, EMC3, FDX2, MICOS13, AP000568.2, KGD4, RPEL1, PNRC2P1, ROMO1, CISD1, AC027612.6, LSM6, RP11-130L8.3, COMT, KLKP1, CETN2, SNRPD1, TRIM7, OSBPL6, SWSAP1, SH3RF1,
MEA1, RGS16, RFC2, BUB3, GTF2H5, MRPL30P1, RP11-734E19.1, PDCD5P2, RPL10P14, ODCP, CD37, RPA3, NTMT1, GMFB, C5orf63, IER3IP1, HLA-DQB2, MAN1A2, CTAG2, PTPMT1, DDA1, TP53RK, SNRPG, GLIS1, NUDCD2,
FANCG, FTH1, UQCRB, AC005786.3, SVIP, BTLA, LCMT2, P2RY11, SLC25A53, TAF12, SIGLEC16, RPL36AL, MNAT1, COA8, UPF3AP2, CALM2P4, PHB1, SNRPF, RHCE, BCL2L2-PABPN1, RP3-445O10.1, CFAP410, SNX22, COX17, ARL1,
COA4, RP11-543B16.1, LLPH, RP11-378J18.6, SULT1C5P, ATP5MJ, RTL5, ZBTB8A, NABP1, CWC15, CSTB, MAMDC4, EDF1, EMC8, ATP5F1E, TBCA, CNNM2, AIMP1, SFXN2, AC004057.1, P2RX3, TPO, SELENOT, BID, SLC60A2P1,
MRPL14, RSAD1, RP11-281O15.7, ZNF658, MPLKIP, NCALD, NUP43, MRPS11, AL021546.6, RP11-345J4.5, RP11-484L7.1, FKBP3, C21orf58, MRPS33, AL596220.1, BCAP31, CHCHD1, PPP1R2B, SRP14, LYRM4, IKZF4, MRPL13, KLK11, C1D, RP11-7F17.1
